Relations of Homo sapiens GNAT3 in curated interaction databases, through Pathway Commons

GNAT3 interacts with ANLN (BioGRID) [PMID 31586073]; CHMP4B (BioGRID) [PMID 31586073]; ECT2 (BioGRID) [PMID 31586073]; GNAI1 (IntAct/BioGRID) [PMID 26186194, 28514442, 33961781]; GNG13 (BioGRID) [PMID 10570481]; KIF14 (BioGRID) [PMID 31586073]; KIF20A (BioGRID) [PMID 31586073]; KIF23 (BioGRID) [PMID 31586073]; METTL14 (BioGRID) [PMID 36597993]; OTUD3 (BioGRID) [PMID 33961781]; RAB5C (IntAct/BioGRID) [PMID 28514442, 33961781]; RNF123 (BioGRID) [PMID 29676528]; SNTA1 (IntAct/BioGRID) [PMID 18468998].